# negative regulation of protein ubiquitination

Organism: Macaca mulatta
Source: Gene Ontology annotations
Aspect: biological process
Evidence codes: IBA biological aspect of ancestor; IEA electronic annotation

Any process that stops, prevents, or reduces the frequency, rate or extent of the addition of ubiquitin groups to a protein.

Genes annotated directly (2):
- KLHL40 (kelch like family member 40): involved in, IBA
- SVBP (small vasohibin binding protein): involved in, IBA

Genes annotated directly: involved in, IEA (35):
ADGRB1, AKT1, BAG2, CAMLG, CDK1, CEP78, CITED1, CRY1, DNAJA1, GNL3L, GTPBP4, ISG15, IVNS1ABP, LOC720054, MINAR1, OGT, PARK7, PRKCE, PRKCG, PRMT3, RPS3, SENP2, SH3RF2, SIRT7, SOX7,
SPOPL, SPRY2, SQSTM1, TNFAIP3, TSPO, U2AF2, UFL1, USP4, VPS28, WNK1

Genes annotated directly: involved in, IBA; IEA (4):
BAG5, N4BP1, NXN, UBXN1

Further genes annotated to more specific terms (10):
CEP63 GPS2 MARCHF7 PLAA PPIA STK33 STK4 TAF1 TRIM44 TTC36

Identifier: GO:0031397
Synonyms: down regulation of protein ubiquitination; down-regulation of protein ubiquitination; downregulation of protein ubiquitination
Parent terms: is a regulation of protein ubiquitination; is a negative regulation of protein modification by small protein conjugation or removal
Regulates: negatively regulates protein ubiquitination
Child terms with annotated genes: negative regulation of protein polyubiquitination (8); negative regulation of protein autoubiquitination (2)
